# BCL3 (BCL3 transcription coactivator) (part 1 of 4)

Organism: Homo sapiens
Source: TFLink, small- and large-scale evidence

Targets (12686):
FAM110A KAT6A MTHFR TPR EPS8 FAM241B B4GALT5 PRDM11 RBM15B GDPD1 TET2 ARF3 ANTXR1 DLGAP4 STOX2 ZSCAN9 DORIP1 S1PR3 ARHGAP30 DUSP16 ADGRF3 RBM12 MAP7D2 LRTOMT CCDC146
OCEL1 TCAIM GNAL KCTD7 ELP2 OSGEP FOSL1 FAM50B MRFAP1 STK25 HSF2BP FKBP5 POLR3K VAPB R3HDM4 FAM76B MRPS27 REXO1 HES4 DRAP1 TOB1 C12orf43 BMAL2 SOX6 VWA5A
SBDS RASL11A VDR TBL1XR1 STARD4 RFX8 NMNAT1 SMARCA1 ERBB2 CPLANE1 PROP1 EIF2D MROH8 TRMT1 SLC6A6 TTLL5 TMEM222 ANKS1A CHM METTL27 BTBD10 GPR3 TIFA BRD9 R3HCC1L
APEH GALNT9 RTN2 ADGRE5 GRIN2D KHDRBS1 RALA NETO2 SIRT5 ORC5 SMIM10L2A LEPROTL1 ACP2 TEX19 RAMAC TLCD4 TMC4 GRTP1 GATAD2A ZFYVE1 GTF3C5 AP3D1 COQ7 CTC1 C3
HPCA DNAH17 TLE6 POC5 ZNF706 PROB1 LIPT2 MAN1B1 RCAN1 LCN12 PSAT1 MLH3 COG3 MDK C3orf62 RDX STK16 ANKRD10 MAN1A2 PIK3R3 ZNF778 MSX2 PARP8 CARMIL1 RPAIN
TAF1A GALNT5 CGGBP1 SAXO1 SLC66A1 SLC2A4 THEM6 GMNN PCF11 AUNIP KIF1C UBFD1 RPS7 CUX1 ZSWIM3 CCDC87 DONSON OST4 ARG2 GPR132 AVL9 GTF2A1 BTG1 NMRK1 EIF2AK1
TRIM31 TBC1D20 GTSF1 ZNF230 MIMS2 TFPI ZNF461 PPEF1 NUDCD2 RGS10 SVBP GPBAR1 MASTL PERM1 ITGA4 NUDT5 GCA PPIG TLCD3A RND3 CNGA1 CHRNG LRBA PTPN23 PPM1K
SH2D6 TMEM256-PLSCR3 GJC1 MSC UBR3 OGDH ADPGK C8orf82 FCGR2A WDR26 TULP2 IRAK3 CUL4B COA8 F2 LRRC40 MAP3K7 DCLRE1C USP38 ZNF638 RGS20 ZZZ3 MRPS7 HOXD8 EVPL
PLEKHB1 KIF27 CEP78 CLK1 MANBA ITM2C DPH2 DHX36 COMMD3-BMI1 BCAS3 ASPM CALR STAM CD300H GDPD5 SPTLC1 DUSP18 SPART ILK ASPNAT CYLD RIBC2 GINS3 SCRT1 TCERG1
CFAP53 YRDC POP4 SCG5 DENND4A RB1 ZRSR2 EAPP SMIM29 CRELD1 HPDL GOPC DTX4 CNTNAP1 RAB3D DHX33 VPS9D1 XRRA1 CITED1 ACER2 SUSD1 PSMD12 NCOA3 FHIT PLA2G2C
ZFYVE9 ZNF589 POFUT1 RCBTB2 CTDSP2 ADA2 ARID4A RAVER1 ITGB8 DDX11 BMP1 EIF3F AASDH PANX1 DHX38 ZNF586 RNF126 GPR174 ARHGDIA PPP6R2 TDO2 AK3 CAV2 PAK4 RGS9BP
ATP5PD SERHL2 GPCPD1 UBTD1 SGMS2 NUDT8 ELP1 PPP1R3E IL23A ANKUB1 YY1 MYO3B KCNMA1 CLHC1 CALM2 ETHE1 MTA2 REEP4 COMMD2 LRPPRC VWA1 C19orf48P TSLIG2 WNK1 PSMD4
ALDH1L2 HPS4 FBXL9P PAXX ISCA2 VMAC FAM3C PNPT1 SIN3B SRD5A1 UBL7 WDR36 SRSF1 C3orf86P NUP42 AIG1 EPB42 XYLT2 ZNF627 EARS2 ZMYND12 POLR3B CD47 CCDC91 CKS1B
PTPDC1 ZNF324 RAB11FIP1 LRMDA CSTPP1 SNRNP200 TOPBP1 SWAP70 YES1 IDH3B MIF TEF CDH17 SYT12 CEP85 ELL EMP2 LIMK2 SLC2A2 WASL YTHDC1 COA4 ISL2 GPN3 ZFPM2
MSANTD3 CIMAP1B ZNF697 CRKL FZD3 SENP3 DPP3 WDFY2 MRPS10 ALDH3A1 IPO9 HNRNPM ABI3 R3HDM1 LRRC41 CCDC142 ZNF830 RBKS INTS13 BCL10 NRSN2 LRCH3 CDK1 TOP3A ZBED4
PDE12 FGF9 PILRA FEM1C RRAGD RAB1A PDGFB PAPLN COPS8 CACNA1S TM9SF3 ADGRB2 TRIM16 KDM3B MANEA HMGN2 ZDHHC12 ZNF114 PARD6B SOCS5 TP53BP2 TNNI3 ASAH2B VPS52 FIS1
HNRNPK CENPH NFIA CRK ZNF182 EMC8 FAM186A FST GPC1 BCL11B GALNT7 ZP3 DELE1 UQCRH CXXC1 H2BC12 EFL1 PLAAT3 SCN1B NLN PEG10 STAT1 TMED9 PPP2R3A MTSS2
NCOR1 MCM3 FSD1L EHMT1 ANKRD13C-DT RRAS ATP2A2 ZNF594 ACADVL RHOT2 RALGAPA2 EIF2B1 SLC52A2 RPL17-C18orf32 RIN1 NDUFAF1 IRX2-DT CCDC121 APOBR ARPP19 TCEAL1 BCAS4 EFNB3 PNMA8A CASKIN1
GATA4 MFSD12 PPP1CB HOXC13 ZNF527 MANBAL ARRDC3 PIGN GLRB STX11 MPP1 PYROXD2 GON7 UBE2O PHF21B TRAJ37 ZNF155 CDC42SE2 RPL12 AXDND1 PTPMT1 NDUFA3 INPP5D WNT9A CSTF1
CCL15 RLIG1 TPX2 C4orf46 TMEM184A MAFG SLC12A1 SDR42E1 LIMK1 FAM131C PRPSAP2 SPRYD7 PDP1 EXD1 RING1 RAE1 RHOC NXNL2 VPS13B ANKRD34A RBL2 SIRT6 IL10RB BICC1 IFT38
KDM7A PGGT1B RDH14 CNIH4 LY6K OSBPL11 VWC2 CCDC150 CGAS PMAIP1 TBL1X CDK17 SEMA7A CCDC51 FNBP1 SLFN12 UBE2A SEMA4B SEPTIN8 VCP RELT NCAPH CXXC4 NCLN PSMA7
SLC39A1 CCPG1 SNX13 FAM169A MTSS1 HDGFL2 SSBP1 HMGA1 FKBP9 APOBEC3F ATAD5 NCBP2 LEFTY1 C16orf86 DNM1L CTSZ TNFRSF13B ALDH1A1 AIMP1 MSH6 HBEGF RPS6KA4 CCDC93 GPR78 SNRNP48
NSUN3 UXT PABPC4 CHRNB4 BICRA ARSA CDC50A MICU3 SMPD2 ADISSP VRK3 REEP6 UBE2S NCAPH2 KEL PTPRH GZMM DYNLT2B RAB20 RNF207 DMWD MYT1 H2AJ H1-10 EIF5A
PRM2 CKB KIAA0930 DNAI7 MEGF9 DDB2 GMEB2 ZC3H6 PLD1 C2orf76 CSTF3 ETF1 OLFML2A DCAF11 PTCD1 PCBD2 DNM1 SLC35A1 PLIN2 LIG1 MECP2 MAP3K21 PDXDC1 TCAP ARPC4
LCLAT1 ACTR3 DTYMK CNBP GARS1 TNRC6C ARHGEF12 KHDRBS3 POLR3E FHAD1 CCDC25 ZC3H12C DEDD2 TMEM138 PLCXD2 SELENOK POLD2 SPAAR DYNC2I1 CRADD CDKN2C SEPTIN7 GPSM1 VTI1B MYLK3
GFOD1 LAMB2 ESF1 CKAP5 PSMA4 SETDB1 DGKZ JMJD1C PES1 PLLP NDUFS8 LLPH H2AC12 RPS6KC1 CWC22 ADAMTS10 C19orf47 FLNA C12orf42 ZNF512 ZBTB12 UBA6 MSX1 NAGLU ERCC5
PSMD2 EIF2B3 PSMC1 DDR1 AZIN1 UBE2R2 SEC61A1 MAP4 IL24 TRIM23 JAK1 LIN9 EIF3M DNAJC27 YPEL4 GDAP2 VPS18 ACVR1 RGS19 LDLRAD3 TENT5B CGREF1 GORASP2 ZNF805 VGLL4
MTREX JADE2 TSEN54 ABCC10 NFATC1 VAMP2 HOXB7 MTIF2 FKBP14 FLNB ZCCHC24 FOXL2NB COX14 RPL35 SERBP1 WDR87 SEC14L5 FCRL2 RPS29 QARS1 MYG1 ITGA2 KRT5 PURB NCR2
FTL KCTD14 DKK1 PLPP3 SLC61A1 MGA TMEM238 CHN1 ZYG11B DNAJB5 ZNF213 CAST OFD1 TESC LARP1B PGM2L1 TMEM229B ABCB9 ZMYM2 DGKE CCNT2 FAM161A AZI2 EIF1AX EML2
UBR5 C6orf141 ZNF652 FKTN PDCD7 FBXO3 RRP36 ATXN2L LCMT1 CYTIP TEX54 RAC1 TBC1D13 PIM3 IP6K1 MEIOC GOLGA3 TMX2 NAGA BLOC1S2 MBTPS1 ABHD17C THBS4 CMTM3 COX15
ATOSB RBM33 SIRT2 NDUFS6 IGF2BP3 CYBC1 IGFBP4 MAFA ACAA2 SIL1 ASXL1 GLG1 PFDN6 EIF2A CLEC16A PBXIP1 PDIA3 BRD1 PHF23 MYADM IPO4 GALK1 PSMA1 EIF4E3 KIRREL3
MIER2 RND1 ADAMTS18 SLC25A32 XRCC5 TLX2 ATF5 MRPL43 DYNC1LI1 HARS2 RAB3IP APEX2 SERTAD1 ZNF707 CFD IDS AACS TP53 UBAP2L NAA40 SUPV3L1 TRDMT1 RPP30 ARSG CHD7
APPL1 PDCD6IP USP33 GMPPB PLEKHF2 LTC4S ZNF107 PNPLA2 PIGL FOXM1 FCMR CUEDC1 HEATR4 ZNF358 UGT2A3 ELOVL1 RNPEP ANKRD39 SORL1 GALK2 ANKRD9 CES2 HSPA8 PCLO HMX3
LARP4B NANOS3 NIP7 IL18R1 ACTR10 NUMBL IFTAP LILRB1 GSS PLEKHO2 ASPHD2 LIAT1 FMN1 PCIF1 FAF2 LNX2 ZNF629 TMEM177 GTPBP10 NEGR1 AIDA AXL POLR2K SLC7A11 PET100
ZC2HC1C MDC1 MMACHC SLC7A6OS NPHP3 SHFL MLYCD ARHGEF37 MCUR1 DAB2 ANKHD1-EIF4EBP3 PCNT NT5DC3 ARRB1 TBX15 ERCC3 PIK3C3 RSF1 RPS24 WASF2 HMOX1 TSPYL5 ARC NPC2 KCNH4
ATP5F1D HSD17B10 PEX3 BASP1 BTF3 CBFB ISOC2 PHC3 CD274 TMC1 MRPL47 PPP1R9A GPR155 BRK1 SLC35G1 KMT2E MAPKBP1 VIRMA GGA3 NSMCE1 AMOTL1 GLUD1 FAM89B CHMP2A RABL6
RPL27 PAPOLA MCOLN1 TMEM167A GNA13 KDELR2 CABCOCO1 COPZ1 ROMO1 ZNF747 G6PD MARCHF8 C1GALT1 FBXL19 PHLDA1 EFNA1 KDM5C HES2 BAK1 ATP11A PRKDC CSAD KANSL1L MFSD11 DDX55
MINPP1 FNIP2 PELI1 C2CD3 ARFGAP3 BFSP1 SMO APOD ZBTB21 NRIP1 TTPA SFXN5 DNAJC11 MYBL2 GNG2 RPUSD2 TEAD2 APPBP2 RPL8 MAP1B POLR1C SLC17A7 PVR IL11 SLAIN2
TMEM234 HAT1 EVC2 PPRC1 CWF19L1 PIK3R2 DXO PDHX CEBPZOS SMC2 PLAC8 HSP90AA1 ENC1 ZFTA SETBP1 CCT7 RNF225 IFT80 ZC3H7A EPRS1 DCTN3 ZBTB39 ERCC4 FER RTTN
STEAP3 NTHL1 PAG1 LZTS3 PFDN4 RPSA C18orf54 SPTBN5 TMEM253 FBXO44 CLN8 FLVCR2 NKIRAS2 TARS3 RNF130 PIM1 PLK4 THAP11 NLK KMT5C CKAP2 AGMAT SELENOF SCCPDH RABL3
ZHX2 NLRX1 RPL11 ERO1B EFCAB13 CSNK1G1 SQOR KCNJ11 RFLNA ADAT1 SOD1 GAB3 KLB ZC3H13 PIK3C2A DNLZ CLDN2 PIK3R1 UTP11 ATG9A CRACD MOSPD1 CILK1 NPHP1 PLK1
RXFP4 ZNF592 LCORL CXXC5 ANKRD36C SAA1 CORO6 TMEM135 ANK2 EPB41L4B YWHAZ IL13RA1 ZFAND2A ARL14EP UTS2B NFRKB EIF5A2 CYP2U1 B9D2 GLP2R FOXC2 TEX52 ARSB CSGALNACT2 WRAP73
FHL1 PSEN1 UTRN TMEM240 MKI67 GCC2 SAYSD1 NDUFA13 KIFC3 IFT52 FHIP1B HOXB8 KIAA0586 PPIE KIF2A GALE MTHFD2 DHRS11 HEYL RNASEH2B TMEM259 TCF19 CBLN3 GRIFIN HOXD1
WHR1 SEPTIN5 RPL7A SLC1A1 NEMP1 TBCB CAPN12 PRR14L BARD1 FAM177A1 MED10 AGAP1 FKBP2 ZNF362 LSM12 TRMT6 CDNF GNA15 GNG13 FAXC NR3C2 CIT ORMDL3 CRYL1 UGT1A7
PSCA TIMP3 LHB JOSD1 TUBGCP3 ZCCHC14 AJAP1 ZNF112 CHTF8 HMGCR DLAT SFPQ RAD9B CRLF3 HSD3B7 GP6 ZNF436 ZSCAN32 FBXO8 TCIM TTC13 PIWIL2 NR1H3 WFIKKN1 ZNF480
TRPM6 PLXND1 NDUFB1 UBE2B ZDHHC7 GPER1 TAS1R3 GLS SHROOM1 PRDM1 CPLX2 NAE1 YAF2 EEF1B2 URB1 CAPN15 MERTK DEPDC5 RABEP1 H2AC20 PDIK1L DNAJA2 RER1 TRIM13 ATG101
DHX58 CSRP2 TPI1 RBM17 TPCN2 TMEM258 BRD3OS ATP2B1 ISLR2 RPA1 PPHLN1 RANBP1 KCNN4 CHRNA7 XRCC3 ZNF671 PEX12 ABCC2 DHRSX OAF ZNF721 DRC2 ACTR1B MEST COX4I1
ZNF225 AKAP7 TRAJ46 TROAP BDP1 MYBBP1A TERF1 ZNF250 IL32 RBMXL1 SFN ZFYVE21 PIK3CA TMEM50B PIAS2 FECH ACER3 ARMCX4 ROGDI CAVIN1 LRRC23 HPS5 ACBD6 MCFD2 TSPOAP1
ZNF92 CCNL2 LINS1 GREB1 CISD2 MIEF2 PKD1L2 NCBP1 DNAL4 SLC37A3 ATG5 CNNM1 HSPE1-MOB4 TSPAN10 RNF220 ATXN7L2 MAP3K13 EXOC2 UBALD1 BCL2L13 JARID2 SNX11 TELO2 NPDC1 PLD2
ZNF551 CDA MBTPS2 SLC25A16 SETD3 CLCN3 STAC RAB11FIP3 FAM89A FAM133B CENPS SPINK4 DNAAF19 EXOC3 AXIN1 PPFIBP2 ACSF2 C6orf58 CLDN12 INTS9 PHYHD1 COQ5 CEP57 RPH3AL RINT1
NOVA1 GADD45GIP1 ADGRG3 SEC24A ANGPTL4 RPL27A SAPCD2 PROSER1 TMEM11 PODXL CTTNBP2 MRPL27 ADSL CELSR2 PUS3 RASGRP2 SLC39A11 SNRPD2 HLTF CDV3 MCOLN2 BBS7 CEP164 WDR73 VASP
EFCAB7 NPEPL1 PPM1A B3GNT7 TPGS2 B4GALT2 RNF167 GPRC5B SLC7A5 MOB1B AAR2 RELL2 ATP5MF TOR2A USP37 PGBD4 PRKRIP1 ZNF432 DLG2 LMO4 RNF150 VIPR1 PLSCR1 NAPA MAP1A
SEMA3A MYPN CCDC59 FGL1 INTS3 NUBP1 FBXO4 VMA21 RRN3 MICOS13 SPAG1 TASOR PSMB6 VPS36 SLC16A6 MEMO1 ALDH9A1 ADHFE1 MED8 C5orf34 SLC39A7 TSNAXIP1 STARD13 FPGT SHKBP1
USP41P AIMP2 LDHD PLOD3 RSAD1 RPP40 PPP1R3F CYB5R2 KAZN TRAJ11 NR1H2 SAR1A TRPT1 TMEM80 CEACAM5 TLE2 LSM2 KRABD5 ZDHHC9 PPP4R3B TYROBP PPP1R13L PALM SMIM12 ALG9
RIMKLB ZNF674 POLB BDNF SERPINB6 PABIR1 SCAMP5 CENPF PCSK1N RFC1 SUMF1 RNF34 BLZF1 FSTL4 DAG1 TAS1R1 GSDMA SRP9 C22orf46P BMPR1A NT5DC1 LRRC56 RNH1 H2AC25 YTHDC2
BRF2 DPM2 PHB2 KCNH2 COQ2 VRTN S1PR1 ZNF181 POLK ALOX5 PRRT1 ESPL1 SASS6 CXCL12 B4GALNT1 EMSY LAMP1 EIF2S2 IQCB1 SRRM5 ARHGEF19 ATG12 SRP72 NDUFS5 PARD6G
ZBTB22 ENO1 RRP1 TUT7 ADGRD1 INPP5K ANKMY2 CCM2 RNPS1 RPL5 ANKRD13B ANKRD17 ERICH5 CNOT2 WSCD1 ZNF540 ASB1 GLT8D1 MYT1L MYO1B RAD23A VPS26B G3BP2 SENP2 CFAP46
TUBE1 ADA ATG14 CISD1 ACOX1 MIOS PSRC1 ARG1 MED12 CEP43 ATF7IP2 GLI2 PREPL CYB5D2 C19orf38 SORD EIF4A2 ZDHHC4 DZIP1L PRG4 COQ8B ANKAR SLC39A8 UGDH CBX3
BCHE ZFP82 PDGFC NR1D1 FOXK1 PTDSS2 KPNA7 NDUFB4 EXOC4 PLAG1 FAM91A1 ADRB1 USP34 SGTB ARPC1B FOXL2 CIAO3 PIK3CB NPM3 MAGIX GID8 SGK1 DST REM2 NUMA1
TAF3 AMDHD2 ERAL1 DDC TBC1D17 CEP131 STAMBP LRP6 SF3A2 PORCN MIS12 SENP8 COMMD5 AFF4 PTPA SMC4 SNAI3 ZNF596 PHF21A GLYCTK ISG20L2 SLC35F5 MYL2 SPRYD4 TFPT
HSPA1B STAG3 USP42 PTPRM CMTM7 CCDC74A ZNF875 NYAP1 COG1 CCT8 FAM162A CREB3 KMT2C HEBP1 DBNL ZNF557 NSUN2 CDK9 AGRN CDKL3 CLDN23 GFER TOP2A UBXN4 APH1B
IBTK SPIRE2 UNC93B1 ACTN1 SOX5 LEMD3 MAST3 ZNF526 NRL PAFAH1B1 CFAP58 MAPKAP1 CNTLN BUB3 PAM16 AKAP6 ZZEF1 SEC24B ANP32E FOXI3 SPIDR RNF26 PNO1 CSNK2A1 HOXC5
MORF4L1 NSA2 SH2D3A ZSWIM9 FZD6 CYB5B MTMR1 MMS22L ZNF678 GYG1 UFL1 TWIST2 ICE2 ERCC2 DCAF7 SRGAP3 DMAP1 STRN ENPP3 SF1 INSIG2 COLQ CLDN10 KLHL17 TTC5
DSCAML1 RPS6 HNF4A F8 ARHGEF10L NPAS2 HOXC10 KLHL26 PIGZ NUBPL BUD13 DGKH WNT7B FAM120A CCDC86 PAQR4 TRAPPC4 ATP6V1E2 ASRGL1 WDCP EXOSC8 RUNDC1 DCLK2 MYO15B STAT6
CAPN1 DNPEP FAM187A GLDC MTMR12 MEPCE CCDC85B MX2 ZNF587B CLASRP ARHGAP42 GSDME ICAM1 TEKTIP1 DUSP15 DESI2 EBPL ZFAND4 BTD ALDH3A2 RIT1 TIMP1 MVP ZNG1B SEC22B
ATP6V1C1 SLC75A1 MCU DOK4 QSOX2 KNTC1 CAPN10 GNPAT MFAP3 SSNA1 TBC1D5 ABCB10 MORN2 C12orf57 PIP4K2A HIPK2 MRPL12 ASH1L CCDC34 WNT10A NCSTN DHX9 MRPS14 ERGIC3 SSB
DLST ZBTB5 FAM168B DRC10 JAG1 MYD88 PARL EPB41L5 TBXAS1 CACUL1 KLHL18 DOK2 CCDC9 RNF170 CHKB-CPT1B DNAL1 LAMC1 DPYSL4 ADAM22 KIF4A IL36G ADAD2 PDCD1 TSPAN4 THAP1
KCTD9 FBXL7 PALS2 ZC3H11A DYNLT1 PSMA5 NT5E LRCH1 HOXC9 ACOT8 ENGASE ZAP70 HYPK H2BC18 PREP MAK16 SNRPG RNF169 ABTB2 DDHD2 EBP SARS2 KLF15 RBM10 TCEANC2
GMCL1 TEX38 ZNF460 QRSL1 CCZ1B ANTXRL ERP29 DHTKD1 KBTBD6 NSUN4 IRGQ ASB16 FMNL2 TUT4 MTF2 NT5C3B EFNA4 TRMT11 TMEM151A PCCB HAUS2 PLSCR2 MBTD1 EPB41 GFM1
ZC3H15 MAN2A1 ERRFI1 WSB1 FBXL17 CCNL1 CBX2 RHOV FGF11 SETD7 HMGN3 CLDN14 TRAPPC6B TRIM39 SNX18 UBXN11 PEX16 MEIS1 IFFO2 SMARCC1 PHOSPHO1 MDM2 ATP5F1B ACVR1B SNW1
EBNA1BP2 ARHGEF18 PDZD9 SDF2L1 CDCA7 FAAP24 PARP14 PRRC2B SKP1 NCBP2AS2 ANAPC16 CDC20 CNNM3 ZNF197 CDC73 SEC11C CDKN2AIP ANKRD49 KBTBD8 NECAP2 KCTD12 LPAR1 FBXO21 R3HDML MPZL1
UBE3C CLPTM1 TBC1D2B MYL12B PSMD14 FLAD1 COA1 POLR3GL PYROXD1 TMEM168 FBL EPOP ZNF19 ZMYND8 NUP98 BLCAP PIK3AP1 FAM156A SPECC1 RELL1 ADAM8 KANK2 ZPBP2 SLC2A6 MOSPD3
MEA1 RPS23 KCTD2 FZR1 DHX35 ATP7B MAP3K10 SCAMP1 NARS1 HLCS POLR2H MRE11 DUS2 PCDH9 MLEC CTNND1 OXLD1 EIF3B TIPE1 CRY1 PDSS2 SELENOI TPSG1 NAA25 RAB31
SLC30A9 ZNF266 MAD1L1 RC3H2 INTS8 NAPG SHLD2 BCAS2 ZNF174 TMEM185A ZNF212 DDI2 FBXW4 PDXK CWF19L2 THBD JOSD2 RAB11B BAZ2A ILDR1 CRHR1 POLR1F TUBGCP4 LBR TMEM158
MED27 SETMAR PLCB4 SMG1 HECTD4 EIF3A EIF4A3 CDC45 BTBD8 STN1 BAG4 FKBP1B RSPO2 TMEM41B TMTC3 PGM3 ZSCAN22 PLXNB2 RASSF5 PRRG1 TBCK FBXO10 TSPO TALDO1 PLEK2
SMAGP EYA3 NDUFA8 FN1 HES7 METTL22 HSPA12B LAMA4 TACR1 RLIM TM2D1 RRM1 SPRED2 ZC3HAV1 RXFP1 COPRS BRD8 TMSB10 FAM114A1 QTRT1 ZNF718 SET ORC1 ZFTRAF1 ZFP91-CNTF
PCGF2 OS9 ITPR2 ZNF567 MAP1LC3B2 LDOC1 DMXL2 TLR1 VMA12 PSENEN HSPA4 SLC6A20 SLC25A3 CLDND1 DIABLO CDADC1 DOCK5 EGR3 IFI44L CREBRF ASB9 RESF1 UNC45A NQO1 ARMC2
RETSAT TTK SDR39U1 WDFY4 ZNF267 SCNN1G ISYNA1 DZIP1 ARHGAP11A EDEM3 POMK YWHAH NDUFB2 TRAP1 GREB1L MAP3K1 EIF4ENIF1 RAP1A NUDT16L1 PHF2 PPP1R3D WDR53 PARP15 FAR1 WNT2B
FUNDC1 ZNF507 ONECUT1 RAD51B ATCAY TAF2 PABPN1 TEDC2 PLIN3 SLC43A2 PROSER2 INPP5E NR4A3 RRAGB ZNF544 LARGE2 SMC3 CSK RNF41 ZNF418 PHIP LRRC42 BEX3 RBL1 MYO19
CNNM2 B4GALT4 NFYA EML3 PPP1R9B TRADD ENTREP3 NCOA7 CCNB2 TMEM117 CCL27 EXOSC7 IL12B LRP12 SLC25A24 CDKN2D HDGF COP1 ARHGEF11 LYST SPPL2A ZNF443 ITFG1 DHX57 ZCCHC8
OCRL HADHA EEIG1 DCTN1 MFN2 SPSB2 HSPH1 FAM20B CSNK2B AKAP5 TASP1 C16orf46 GALNT6 SEC14L2 POLE4 SRSF4 DOHH GNA12 CAMTA2 NCAPG NUDT4 PLEKHG4 ZNF70 PIGH LCN10
MLF2 NPAT CBX1 BATF3 ANPEP SMIM19 AQP10 SPC25 VSIG10 ANKDD1A ACP1 LIPH NET1 CHI3L2 PSKH1 MTA1 MPV17L2 RBMX2 OCLN STARD7 CDC37 RCOR1 GEMIN7 BET1 FGFRL1
MED21 PMEPA1 VASH1 TUBA1A CYP51A1 HSPBP1 TOR4A CDC123 LYRM1 ARFGEF2 BRSK2 CLDN6 TBC1D22A EIF1 SPN SHOC2 GVQW3 ZNF570 COL19A1 WTIP HESX1 DIAPH2 HERC4 TRIM26 TFEB
AP3M1 SERPINB5 AP2S1 CD72 TRMT10B UBAC2 NMI ERH PTP4A2 ANKRD13C SELENOT PCNX1 CLDND2 FSBP PCYT2 CENPL EIF2S3 UVRAG LRRD1 SPEF2 COASY ZBTB38 LIMCH1 AKT2 EXOC7
PIP4P1 RPS18 MID1IP1 FAM111A ETNK2 PER2 RPL22 TRIM29 N4BP2 EVA1C CCDC88C SART1 SDSL RIOK3 EBF2 SRP68 GAL3ST1 AHDC1 SLC35D4 SGSM3 ZSCAN5A LHFPL5 TAOK1 MTRFR MTHFD1
NMT1 YAP1 UCK1 GET3 COL20A1 CDAN1 DAPK3 ST6GALNAC2 KCNC4 MPPE1 KHK ZNF644 MAP2K2 DNAJA1 TEDC1 RWDD1 SHLD3 ZNF205 SLC25A34 DUSP1 CHCHD4 FTSJ3 SKAP2 MT2A TTI2
BORCS8 ATP6V0A1 SERF2 PRELID3B PNCK TMEM187 KCNMB4 TTC7B MYO5C HEXIM1 ATP13A3 ZNF623 USP15 LEKR1 CNST HIGD2B TINCR WIPF2 TMEM106C SLC30A4 C8orf74 ADAMTS15 TMEM183A CELSR1 SETD2
ALKBH2 SCUBE2 USP46 TXLNB PDE6G LSM14A MBP SFMBT1 TSPAN15 HRCT1 NDUFS2 TMEM38A LYPD1 DZANK1 STXBP3 MED25 NT5C CHURC1-FNTB ALG11 RAB35 NDST2 UTP14A PARP3 CCDC18 GHITM
CTU1 SIAH2 MRM1 USP11 NMUR1 CDH13 SPATA7 LYRM4 UTY ZNF317 ZNF142 ZNF354C ZNF226 ETAA1 MTERF4 SYNPO BTN2A2 VAMP3 CNPPD1 CUTA USP19 ADAM15 KDM6A DNASE1L2 RBBP4
MINDY2 SPRED3 APOBEC3D UBE2M CCDC88A UHMK1 CAMK1 AHSA1 CCDC40 RBM47 NCCRP1 NOP58 GRN LSM4 TAF1 PRPS2 RNF19B GPR137C INPP1 ZDHHC8 SLC35A2 POR EFEMP2 MGAT1 ZNF766
SEPTIN2 GYPB LRRC8C FLT3LG ZIC2 ZCCHC7 MFSD6 SDHD STIMATE-MUSTN1 BBS9 UQCC6 KLHDC7A ZBTB35 MYCBPAP PPP2R5D STMN3 ELMO2 TGM5 CFAP97D1 UIMC1 PLEKHG6 PHYH ELF2 JUND MRPL54
STIM1 RGS14 MYL6B TRIM46 AHCYL2 ROCK2 AKR1C1 COL4A4 TIMM13 TRIM62 MCAT KIAA1143 MTCL3 RSRC1 HCFC2 KLHL28 MTHFD2L LDLR PKDCC JRK SIN3A RPUSD3 TMEM70 TRIM27 DLD
TBX2 GUCA2A SLC48A1 MPHOSPH9 SNX8 GOLGA2 HACD1 PIGB COMTD1 DND1 TAF12 ECT2 SLC2A14 KIAA1958 TOR1AIP1 WDR1 PLEKHM3 ZBTB25 KRABD3 GSK3A FUCA1 SYS1-DBNDD2 ZNF408 WDR97 SWT1
CYB561D1 ZNRD2 LEO1 PAK2 MTCH2 SP1 PWWP2B ACBD7 REX1BD TNRC6A SLC16A11 SLC35E1 LDLRAD4 ZNF37A IFNLR1 SEC11A VSIR CAPS2 A3GALT2 TIMM44 SNX22 POPDC3 SPTAN1 FIGNL1 MIGA2
DRAM1 SMIM14 OBI1 FUOM STC1 TRMT5 SMOX AMACR NABP1 GSTA4 SLC25A53 KCNAB2 CCNH ABCC1 NFS1 KLF16 SCAP BNIP3L YWHAE TCF4 ANKRD18B PPM1N KAAG1 SF3A1 SCAF8
PLXDC1 NT5C2 ERGIC2 DDX28 MNT SLIRP CFL1 DHX15 F11 TNIK FCF1 SCN5A RABL2B LIMD1 S100A10 GET1 GATA2 ZDHHC18 AVIL SLC4A2 OTUD5 TTLL11 AGPS BTG3 SLC10A2
COL8A2 KCNE1 ABHD4 LATS1 ATF6 LRRC37B SPACA6 NINJ1 PRICKLE3 C1R GYPE CCM2L KMT2B PDIA6 SEC23IP HSBP1L1 NPRL3 SNX19 TMLHE MZT2A FAM167A DCAF12 CPA4 KIF20A UBE2L5
C14orf93 TOP2B TRIM5 RFX5 LRRC46 WDR27 HHEX YDJC CGB7 TIMM8A INAFM1 LSM14B DTWD2 STK40 NENF PREB GPC2 BRWD1 PSMD7 CLTA PTP4A1 CDKL2 ZNF606 GAS2L1 TPRA1
EIF2B2 SRRM3 SOS2 SOWAHC ANKRD46 DDN KLHL27 IL21R ZC3H18 EXOC6 BICD2 CCNF BUD23 GNAS ARFGAP1 CHD4 MAPK6 ADAP1 TMEM98 RNF7 KCNC3 CHAC1 NPAS1 SHARPIN LHX6
ELP3 ABLIM2 PPP2R1A ZMPSTE24 SIM2 NUBP2 DAD1 FBXW8 GJB3 LRRC75A YIPF4 KBTBD3 AMPD2 ISLR IFIH1 GOLPH3 ZNF184 ACTR1A ATXN7L3 TMOD2 REPIN1 TMEM204 CD86 CHURC1 KGD4
CPPED1 ESPNL TGFA PTRHD1 HELLS KCNN3 UFC1 ZNF576 JKAMP CCER2 SIAE GNG3 GLRX3 MRPL52 TSTD3P EPHX1 OBSL1 DNAJC12 ATP2B4 PI4KB NUP62 RAI14 SNRPD3 CTBP2 SLC25A39
TRAPPC2B ZNF574 INPP5A TPK1 REL BAHCC1 SLC35E4 WIPI1 SUPT6H MRPL21 CDC27 TSPAN7 SNX24 HSD17B14 FBXL22 PPP1CC ZNF333 BLOC1S3 TAL1 TECR ZMAT2 CHML ZNF768 TBC1D23 ATP6V1G2-DDX39B
ARHGEF3 PEDS1-UBE2V1 RPS27A RPS6KA1 METAP1D ZNF17 KLF3 URB2 TRMT2A H2AZ2 TICAM2 ZNF765 PANX2 SH2D4A BICDL1 NRBP1 POM121C PPARD HYCC2 ZNF222 NDUFS1 HSP90B1 NME1 KEAP1 MIR1915HG
EFHC1 MAZ RAB33A HCCS CENPQ CIBAR1 RNF113A LRRC71 LCMT2 TIMM17A SLCO4A1 UPP1 E2F3 BLTP2 VAPA DNAJC18 HDHD2 CFAP210 STX18 DPY19L3 NUDT7 GNG5 FA2H ASB13 FZD1
IQGAP1 VPS45 FGFR1 PLA2G15 NPM1 ZNF646 DIO2 CREBZF TMEM205 TMEM254 MTDH GM2A ATG13 TLN2 NOP9 CEBPB PLS3 TADA1 UBXN2A LMBR1L PLOD2 SH3PXD2B CCDC107 ZBED11 ISY1
ZFHX4 SLC12A8 FBN1 SLC27A4 SSR3 BCL2 ADTRP BLOC1S4 AP4S1 SPPL2B POU2F1 WNK4 GNAI2 KRT8 BMS1 TNIP2 MAP2 TNS3 KDM8 OTUD4 FBXW5 ABHD2 MGAT5B RHBDL3 TMCO4
MYL5 MAPT OSTM1 ZNF488 NUDT13 YLPM1 MTM1 RUSC2 MTRF1 GPATCH4 ZNF25 THRA EPS15 FAM161B NADK2 RSU1 PAQR8 PGF SNORC SLC22A3 PRELID1 MITD1 ADPRM IRS2 GNPDA2
ID2 DGCR6L OPLAH SF3B1 MAT2B PPP1R12C MYRF ADAT3 ATAD1 GTF3C1 UTP4 SSU72 PRR11 TPM3 GABPB2 GLUD2 RNASEK FRAT2 PPIL6 RCOR3 FUT5 XIAP HSPA4L KIZ POLR1G
PDF CFAP97 SRC FOXJ1 VMP1 CTNNA1 CUL7 TMEM127 RPL34 ZSWIM7 EFNB1 STX1B TTLL1 GGACT NEK8 LRRC20 TUBB6 ATF7 ZNF571 ALDH7A1 NANOS1 HSD17B4 CNGA4 SLC25A13 TJP2
KRT80 USP31 SAP30BP HAUS1 ANKRD27 NCKAP1 PPOX POLR3C KLHL2 ZNF224 PSMD10 POLR2C CDRT4 ADCY3 ABCA5 D2HGDH PUSL1 BHLHA9 BTBD19 SMAD7 DEPP1 TOP1MT CETN3 FHIP2B CLK3
TNFRSF11A BAX TNFRSF1A SPRING BMP4 MIS18BP1 FLRT3 LAP3 CDCA4 RTN3 ENTPD7 PDCD11 FAM24B VSTM4 MAPK13 ZFYVE16 WWC1 NFU1 KIF18A CNTFR RAB37 INPP5B ZPR1 TXNL4B RPL19
CENPA RNF187 NAIF1 IRF1 C2orf81 CYBRD1 NBPF11 SEMA4G DNASE1L3 RAB9A EPHX2 CARD19 CCDC186 RHEX NUPR1 NKAIN4 UBL3 VAMP1 ARHGEF1 ATP13A2 UGT2B11 ZNF669 PSMD9 SIRAL2 AMBRA1
STX17 EIF1B ZBTB17 RHNO1 PHF14 KAZALD1 CUL4A DDX47 MRM3 SLAMF1 CTU2 MTRES1 PRDM4 MYNN YIPF5 PHF8 USP48 RMC1 DUSP28 LRSAM1 GSDMD SFXN1 NEMF VDAC1 RNF212
FBXL20 TRAJ35 ADCY10 STK36 MTTP SSR2 KRT18 CREB1 USP54 PDXP B3GALNT2 WDR46 POLD4 DVL3 CCL3 RNF217 TYMS ZNF709 LRRC8E PCYT1A NDRG2 GPR17 PAIP1 FUBP3 NXPE3
KIFAP3 NLGN2 AP1AR RPS4Y1 BMPR1B SCN8A RECQL4 SIGMAR1 LARGE1 RPIA GALM IRF9 MACO1 CD302 IMP3 AGBL2 ZCWPW2 RIC8A TMEM8B CTSV NR0B1 USP7 NECAP1 TMEM39B WASHC5
FOXO6 ELF3 RBM19 BEX2 NDUFAF7 CNTN1 RRBP1 GAPVD1 PSME3IP1 CIMIP2C KCNK1 HOXA6 EIF4G1 TRNAU1AP RTCA IGLV4-69 RASIP1 CLEC7A TRIM35 SYTL3 ATP13A4 SYPL1 PLOD1 SNRPB CASP14
SYNJ2BP-COX16 TMEM185B NRN1L B4GALT3 RAB3A OSGEPL1 MYOF POMGNT2 NACC2 RAB11FIP2 UBE2I TTLL9 YWHAG CSF2RB GNG7 BCL3 ITGBL1 NUP210 ITPKC GRIN2C ZAR1L WDR83OS ZNF550 USP3 IRX5
TRIM32 TYW1B KCNJ12 SYS1 OSBPL2 PIN1 CA12 MRPL58 NHERF2 SIGLEC10 SUPT16H DHX34 CPA2 ECPAS TUBA4A SERINC3 PROSER3 LRRC59 METTL9 CREBL2 GNAQ SMG7 RTN4R KCNAB3 UMAD1
LTBP1 ZMAT5 NUP37 CACNG6 ESCO1 ITSN2 HAVCR2 TIMCC ALDH2 TIAM2 TRAF3IP3 EHD2 MRPL3 AAGAB NFIC GPATCH1 MSRA SLC9A7 LYSMD2 MDP1 COPS3 RRAD NUDT12 CDIN1 KDM6B
TMF1 TIMM10 RMP64 VPS26A MAP3K4 MSL1 RGS12 GALNT1 SLC26A2 PSMG2 PGAP6 GLYR1 UNC13D CDT1 GABARAP DOCK2 RPS6KA3 RFESD TUBA1C FRMD4A S100A4 RPS3 PEBP1 PROCR HOXA1
PECR ANGEL2 PYM1 CIDEB SLC25A48 DOCK6 SREK1IP1 ATP5PB SAMD3 CKAP4 SMIM1 RELB ZNF326 SAT2 MRPL11 RMDN2 ETV5 ITPR3 RPS2 LMO2 EIF4B UBXN8 YJU2B TNFRSF12A TFG
ZNF827 RNF115 NAGPA CCDC15 AP1G1 CASP6 AHNAK USP21 GTF2I C18orf21 APOBEC3H SENP7 IGLV2-23 IMPACT DKK3 IRF2BPL NR2F1 TOX SPAG5 TRMT61A MT1X TIMM21 PSME3 LEMD2 NRAS
UTP18 POMP ADSS2 PNMT GANAB MRGBP PPFIA1 TMEM242 TRIP13 SNRNP35 LMF2 RAB40B STAG1 TMEM198 CEBPG TRIM37 SERPINB8 KIAA0319L PMM2 PTCD2 SNRPN CCDC82 EZH2 CDK2AP1 NELFE
CD70 SRGN TRAJ47 RRM2B ZXDB SIX1 CD164 SEPTIN10 ABHD13 FBXO28 CERS4 HPS1 PYCR2 SLC7A6 TSLIG1 ACAP1 CDC42EP3 ARL6IP5 BTF3L4 PPP2R1B GTF3C6 ATP6V0C SUGCT NEK11 PUS1
ALDH16A1 PRSS53 DTX3L ADAMTSL5 TPCN1 RABGAP1 CCDC166 GTPBP3 ZFP91 PKP4 MTF1 ERAP1 ZDHHC5 LOC102724159 HINFP CWC25 TRAF5 SLC12A7 DMPK NKIRAS1 C8orf58 C6orf52 ZFPL1 MRPL57 DOCK11
CA13 H2AC18 MZB1 PNPO PSMD3 ZNF823 NUF2 ARID3B PIGA CPNE6 ELANE ENTR1 DDX39B CCAR2 TNFSF13 TRIP6 CHST14 CLK2 LARP4 TESPA1 FOXH1 ZFP90 IPO7 FRYL PDK3
CLDN3 MIS18A WDHD1 KLHL29 MELTF BCDIN3D NRDE2 KLHL35 FCHO1 CLIC3 RGL1 KCTD15 RCCD1 FMNL1 VCF1 HROB SCOC MMP17 EEFSEC MIEF1 TRIM54 ZCCHC9 MPST TXNDC11 GATA3
TCEAL4 BOD1L1 NLRP14 CDC40 NBN GRPEL1 CDYL2 AJUBA PPIB TBCC TMEM143 PTPN6 PSMA2 SLC33A2 PPP4C MAP1LC3B PLAU PYGO1 ZNF791 TNKS SENP3-EIF4A1 GHDC PCBP3 ZNF891 PFN3
RASAL2 C1orf35 MRPS2 PACRGL PURA HGH1 SESTD1 HMCES MRPS18C RHEBL1 AKAP8L VILL SLFN13 USE1 SH3BP4 C9orf40 TBX6 TP53I11 TUFT1 ICE1 MDGA1 GPAT3 PARP16 TMEM266 ANGPTL6
TXNDC16 YKT6 YME1L1 PEBP4 EMB TRAF4 USP1 SYMPK RNF144A TMEM52 CD58 MIX23 TNFRSF6B BCKDK ZNF517 USP36 LTBR FBLN2 MTO1 B3GNT5 ZNF518A TOMM22 CDCA8 RIOX1 LGALS1
TBX20 HP1BP3 ADRA1B TDG PER3 FAM131A ARHGAP44 TAF1B ADGRA3 STXBP5 MMUT C2CD5 EWSR1 RNPEPL1 OTUD7B APBB1 PLEKHA2 GDF9 TNF FBXO47 ALDH1A3 UPK3B PWP1 DGKG MIB2
ZNF658 GPRC5C ATP6V0A2 PPIP5K2 CC2D1B MFF ECHDC2 PRR3 TMEM128 ATG16L2 PIDD1 WDR18 ESRP2 FIMP1 PPFIA4 SNAPC2 ZNF146 LRATD2 MEGF6 TRA2A STK10 MINDY1 DIS3L2 AKR1E2 EML5
PHB1 UROD NDUFB6 FCGRT FAM185A KLHDC8A CARD10 SWI5 WDR91 FAM120B STK3 NIBAN2 S100A3 UBAC1 IKZF2 ARHGAP32 BPGM CENPO KCTD13 GSK3B NELFA COPS7B STAMBPL1 ANXA5 TMEM120B
RAB1B IRF3 MED19 RAI1 TRIQK XRCC6 PIK3C2B TAF11 LIM2 MTFR1 ALPK1 C20orf204 PDE2A C12orf76 RPL3L RBM8A MISO1 HOMEZ THAP6 ACSL6 TYRO3 RPL32 SIGIRR ELMOD3 ORMDL1
COG4 KCNQ2 MAU2 MAP1S RPS10 ST6GALNAC6 BCLAF1 AP5M1 TNS4 LRRC27 PGBD1 ELOVL7 WDR41 MAX WDR54 NTAQ1 GJC2 SDC1 DMGDH LAMTOR3 BMF RUSC1 C17orf100 RCSD1 MRPS9
OAZ3 CCDC78 ST3GAL3 CHTOP MAPK15 RNF31 RBM7 BLK IMMT IGLJ5 ZNF414 OXA1L REEP5 LIPA DHRS4 CCL20 OCIAD1 MFN1 AUH HYKK FADD MYO18B PLA2G12A MRPL17 G3BP1
NDUFAF3 TSPAN14 RNF24 ZNF383 AP2B1 FOXC1 SLC23A1 PCNX2 TSLIG3C TBC1D15 CDON NDST1 SYNM COL4A6 KASH5 PCGF3 MT-ATP8 ZNF185 GCC1 CEBPA SLC39A13 HDAC8 BTN2A1 PGK1 SKA2
TAPBP ZNF30 CTDSP1 RABL2A ULK3 EPOR ZNF850 CBX7 WASHC3 PSMB8 CRIP3 ZNF354A PTK2B KAT8 FBXO33 POFUT3 MRPS22 GON4L PARVA MKNK2 SCAPER NEU3 IKZF1 HLA-A ZC3H10
HOXB9 TRAIP S100A11 KANTR PNKP ADD1 CUL5 TBC1D4 SLC33A1 AKAP17A FOXA1 QKI DCAF1 PPP6R1 DUSP4 CENPX TMEM68 CMBL C1QTNF9 CFB GOLGA4 CNKSR3 MRPL10 RPL18 VWA5B1
ATAD2 RAD1 GLUL PTGER2 FBXL2 HID1 TMEM201 NCOA4 PPP1CA ADAM11 MC1R RASA1 ACVR2A TMEM225B ZNF569 TRPV3 MICOS10 LAMP2 ZNF620 GIPC2 ALDH3B1 RNF2 CCDC92 SPATA1 PIGS
HTATSF1 NDUFC1 ARNT BBS4 DCUN1D5 MED4 RPL24 LETM1 IL15 PIGT DAGLB SRGAP1 GTF2IRD1 ADCK2 MAPK8IP3 RRP8 NUP43 MTIF3 RNF121 UNC119 PALM2AKAP2 CISH NAA38 SLC16A5 MRPL19
CRAT ARL2 DESI1 TACSTD2 INCENP WEE1 CD151 GRAMD1C AKAP3 MSLNL VMA22 EIF3E TKFC B3GNT3 CCT4 CENPN CPTP CRYZ MAP3K8 HSPA2 BSCL2 DNAJC7 TMEM200B IFITM2 DRC9
DEK RNF168 PRPF38A AGFG2 DUSP6 TOMM5 VGLL3 PYGL MARCHF3 UBE2E3 RARA DDIAS HR ZNF467 DCUN1D4 GPR137 ZSCAN30 KLRG1 ZFPM1 EMP1 AP2M1 CALR3 TMEM97 COTL1 ABHD14A-ACY1
TSC22D1 AMN C8orf88 EIF3J L3MBTL1 FERMT1 ZBED6 CASTOR1 STBD1 LIN52 HLF NOL8 ARRDC1 CHCHD6 COMMD7 DRAM2 TTC7A ITGB1BP1 NPL MZT1 UQCRC1 LPCAT2 PCLAF PSMA6 EP300
RPS25 CCNK FEM1B PSMA3 GGA1 NICN1 SNUPN PRR25 YBX2 WDR4 POLQ CAPG NAP1L1 MRPL18 GEMIN8 SAMM50 AGAP3 FLYWCH1 PCCA UBXN2B SPATA24 HACE1 RPAP2 DPP8 MTERF2
CNDP2 IGFLR1 PFKFB3 HHIPL2 SPMAP2 SLC15A4 ADAM10 ZC3HAV1L PLCG1 PXK PLD3 MRPL35 TCP1 CCDC85C GAREM1 CARNMT1 AGO1 LRRC8D ARL2-SNX15 PI4K2B CEACAM16 XPR1 VEGFA TIMM50 TBC1D25
NECTIN2 HPCAL1 ZNF717 NPTXR SLC9A8 TMX3 HOXB3 ZNF770 CXCL3 CMC4 CDYL PAK1IP1 SLC4A1AP DGCR8 SLF2 NFE2L1 NAA80 MLLT10 RAD51 ARL6 SLC25A36 MLKL RAD54B PIN4 PRKAB2
FBXL5 TFAM SLC5A3 FUT8 CCNQ KCTD3 C1GALT1C1 PANK1 MDN1 TTPAL LSM8 ETFDH PCNA GLT8D2 H2BC17 HS3ST1 HSPA14 DNAAF3 OSBPL7 HOXD10 SLC35H1 NEURL4 GSTM3 AMH FADS1
CREB3L3 MAPK7 SYNGR4 RTKN OR2B11 MYO10 CGRRF1 P3H3 RPA2 CDK5R2 COL4A1 SLC12A5 RAB12 ACSF3 RIPK1 REEP2 GPKOW KIFBP ARHGEF17 PRIMPOL TXNRD3 ATPAF1 EVI5 KIAA0513 DYRK1B
CHMP4A RPL37 CCDC122 PGAP3 RASEF UBE2L6 CLCN5 ITGB5 NOS1 CTNNBL1 COX17 THUMPD2 ZNRF3 PUS7 EFCAB12 BCL6 ZNF699 CEP63 SRCIN1 TLE4 TTC12 MTMR8 CFAP157 USP13 SGO1
PDZD7 CCL22 CDKN1A SLC25A42 RPL39L SPTBN1 TXNRD1 ABCA2 NICOL1 CPT1A SPIN4 ZNF254 HINT1 TMEM126A ZNF354B BCO2 ZNF274 UBE2L3 CREBBP ATG2A CHST10 KCNH3 DENND11 LASP1NB SERINC2
ASCC2 MRC2 SLC51B IL23R EPHA5 IFT122 WDR12 ZSWIM6 TNRC18 MAP2K6 ARMC6 ITGA7 PEX19 SPRED1 MAPKAPK5 MAP3K6 FAM107B ID4 PAIP2B MYEOV TK1 VTA1 XRN1 VAV1 UQCR11
CCDC148 ZNF792 ARHGAP24 LRRC36 MYBPC2 CLPP TIPARP CENPC EDN2 STXBP6 HYCC1 PRKAB1 ACOT9 ST20 GSKIP RAP2C TOP6BL C3orf38 PUM1 GNA11 CHORDC1 E2F2 CCDC28A MBD3L1 REXO2
VCL MED18 BORCS5 MAP7D3 ACSM1 COX7A2L NEK7 NAGK DIPK1B ZFC3H1 ATP11B CPSF1 LARS1 PGAM2 IFNAR1 WDR81 OTULINL UBALD2 GTF2IRD2B SUSD3 MED17 KLHDC3 ATP23 ATIC SKI
PREX1 ARHGAP26 NOLC1 RBBP6 USF3 RASGRP4 EHF STAT4 KICS2 ZNF514 PIGW PLAT SH3GLB1 IDH2 RPL13A SPATA13 GOSR2 NFKBIB RSBN1 DLL4 ARPC5 PACS1 INIP DNAJA3 KITLG
MYH14 CARS2 GMPS HIP1R DNAJB4 HMGCL METTL23 RELCH TMEM69 NBEA RWDD4 SLC5A6 DNAJC3 ZC3H3 PIEZO1 TGFBR3 GALNT11 RASSF7 LZIC CD53 KIAA0319 ESAM ARRDC4 ZBTB32 TOMM20
FBXW2 PTPN14 VPS33B C11orf91 WDR24 RABGGTB MAPRE3 ATP11C ZNF286B TATDN1 ARHGEF4 ATAD3B DCTN6 MTG1 BRCA1 NAA20 HIKESHI USP35 GARRE1 TBC1D1 CLPB TOM1L1 ZNF696 POLE MPV17
SH3RF2 PCMT1 NME7 PDE7A ABITRAM CCR9 SLC71A2 TNIP1 TNNI3K GPRIN2 TARBP1 ZBED5 FOXO1 FMR1 AKIRIN2 YARS1 CATSPERE ELP5 SOCS1 CHD3 POU4F1 RHBDD3 ANAPC11 CDHR2 CD9
INTS12 IRGM ACYP2 EXOSC10 PATE2 AMER1 DOK1 DYRK3 CXCL5 RRP7A PYGO2 JPT1 ZNF215 ATP8B1 CIRBP LDHA ZNF285 PPP2R3C KATNAL1 TSPAN32 UQCRB GRAMD4 EMC7 STRADA TUBA4B
CCDC30 GALNT2 AGPAT1 TMEM65 NSD1 SRRM2 CDK6 CHST12 HDAC2 LRRK2 KLHL36 ERICH1 SPATA17 DNAJB6 SS18 ATF4 LAMTOR1 TMEM59 VANGL1 HSD17B11 PCDHA12 RPL7 DNAJC21 BIRC3 DOCK10
OR51B5 RAB3B WAPL MIDN AGA TMEM42 TAB2 HIRA RAB11FIP5 UBP1 SMARCC2 ZNF136 FAM9B HEXA ACTR6 PRDM9 ADAP2 UBOX5 ZBTB34 SERPINB9 RPL39 FAM8A1 FURIN RNF40 CALN1
SPATA6 ZNF496 FAM20C PTGES3 EPB41L2 ZNF425 TMEM144 MEIS3 SPESP1 ME2 KIF23 VPS72 IPO13 MKRN2 C21orf58 SYT8 KDM2A PRICKLE4 RNGTT RPL36A CTNNAL1 TMEM64 FARP1 KLHL21 RILPL1
CBLN1 IRS1 IZUMO4 ZNF318 TBL3 TTC31 NUB1 FOXP4 MPC2 VPREB3 YWHAQ TRIB3 NOL6 R3HDM2 NIFK AMIGO2 UBE2Q2 METTL13 PRSS27 SLC25A43 DRC3 ACBD4 CHPF TENT2 TRIM65
SRPRB ABHD1 MKRN3 DNA2 SRD5A3 CDPF1 BRI3 SH2D4B FARS2 CDH2 UCHL1 FGR DUSP14 HMG20B VPS54 DDX21 ABCC4 WBP2 HSF1 GLB1L PAK1 CLCN4 NQO2 MTFMT C5AR2
NDUFAF4 DENR MAP7 RICTOR NUDT18 USPL1 WIZ IL12RB1 SNX17 HARS1 ZSWIM8 SIK3 SEM1 C19orf81 DHFR2 PLXNB3 ACOX3 CDCA2 CCDC9B NEDD8 TRIM44 CYB5A CXCL8 CYTH1 ADGRL1
FAIM PIGO NFYC DAZAP2 SPAG16 FGB ZNF35 ZNF396 TRDJ3 VCAM1 TCF25 LMNA SLC35G2 ST7L ACSL1 LOC402624 ZGRF1 XPNPEP1 NAT14 DLX2 TMED2 FH TACC2 STX6 CNPY2
ZNF282 ZNF121 MYO1F GDF15 C1S ST6GALNAC3 ZNF276 FGF8 AMZ2 CBX8 HGSNAT PET117 SFR1 ZNF775 UBXN6 ADK GNG8 PLCB3 TRAPPC14 RBPJ RASSF10 EXOC6B PPWD1 ZNF497 TAPT1
COA6 BCOR RAD51AP1 HSPD1 TEX2 RPL21 CTNNBIP1 MYO18A FFAR1 CARMIL2 SLA ALDH6A1 PTCH2 SPOCD1 CC2D1A SHH NR6A1 BCR ATP5PF SPTBN4 MTR PPM1G NDC1 TSPAN17 WDR13
BDKRB2 E2F6 C5orf22 TRAJ34 ASIC4 MYL12A TUBB2A CEP70 FBXO46 CSNK1D EMID1 SELENOS CAMLG ACSL3 CAMK2D CYP2S1 KPNA4 ATP6V1F SRSF5 RPS4X TTLL3 PWWP2A SPON2 TJP3 CHP1
